# Adenosine Role in Sleep Regulation

Organism: Homo sapiens
Source: Enrichr library Elsevier Pathway Collection
Set type: genes taking part in a curated pathway
Resource: http://www.transgene.ru/disease-pathways/

Genes (9):
SLC32A1, PLCB1, GNAS, ADORA1, GAD1, GNA15, GLS2, ADORA2A, ITPR1
